SRPK2 (SRSF protein kinase 2)
Homo sapiens, KEA3, Cheng.PPI library

Content: binding partners compiled by Cheng and colleagues

Interacting proteins (16):
LUC7L3, CUL3, PRPF40A, VAV2, SRSF5, YWHAB, ARRB2, SRSF6, SRSF3, SRSF1, SNRNP70, PCLAF, SRPK1, U2AF2, SRSF2, RNPS1
